# MP_DECREASED_CIRCULATING_TRIGLYCERIDE_LEVEL

Organism: Mus musculus
Source: MSigDB 2026.2.Mm, Mammalian Phenotype Ontology

reduced concentration of naturally occurring esters of three fatty acids and glycerol in the blood; triglycerides are widespread in adipose tissue, commonly circulate in the blood in the form of lipoproteins, and are involved in the process of bidirectional transference of adipose fat and blood glucose with the liver

Members (261):
Abca8b, Abcb11, Abcd3, Abhd5, Acbd3, Acbd5, Acsl5, Adipor2, Aebp1, Agrp, Ahsg, Aldoc, Angptl3, Angptl4, Angptl8, Anxa3, Ap4e1, Apoa4, Apob, Apoc3, Apoe, Apof, Apol6, Apom, Aqp3,
Arhgef4, Arrdc3, Arv1, Asxl1, Atp13a3, Atp8b1, Bag3, Bbs5, Bmal1, Bscl2, Btbd16, C1qtnf1, C1qtnf12, C2cd4b, C3, Cacna1b, Cacna2d3, Cap2, Cat, Cbl, Ccdc92, Ccny, Cd36, Ceacam2, Cebpb,
Cenpo, Ces1d, Ces2a, Chd7, Chrm3, Cidea, Cideb, Cidec, Cisd2, Cldn12, Cldn23, Clps, Cnot3, Cnpy2, Col11a2, Crhr2, Crispld2, Csnk2a2, Ctsa, Cyp27a1, Cyp4b1, Cyth3, D630045J12Rik, Dbnl, Dennd5b,
Dgat1, Dgat2, Dhcr24, Dhtkd1, Diaph3, Dll1, Dnajc15, Dpp9, Dusp1, Dym, Elk4, Enam, Fabp4, Fabp6, Fads1, Fam117b, Fam234b, Fam83g, Farp2, Fbxo10, Ffar1, Fgf23, Foxa1, Foxo1, G6pc2,
Gatm, Gc, Ghr, Gm45837, Gm5134, Gna11, Gnas, Gpam, Gpr146, Grhl3, Grin2d, Grin3b, Gstk1, Hells, Hif1an, Hint2, Hnf4a, Hpn, Hsd11b1, Hsd3b7, Htr2c, Igf2bp2, Igfbp3, Il17rc, Ilrun,
Inpp5k, Inppl1, Ins2, Insig1, Jakmip3, Kiss1r, Klb, Ldlr, Lepr, Lif, Lipe, Lmna, Lncenc1, Lpcat3, Lpin2, Lrrfip1, Lyn, Mark2, Mark4, Mc3r, Mettl6, Mfsd1, Mfsd2a, Mgll, Mia2,
Mir122, Mlxipl, Mogat2, Mpc2, Mpzl3, Mstn, Mtfmt, Mysm1, Ncoa3, Ndufs1, Nepn, Nfic, Nfkbid, Nkx2-3, Npcd, Nr2c2, Nucks1, Nxph4, Or4m1, Osbpl11, Ostm1, Pak6, Pank1, Pax7, Pcdh15,
Pck1, Pck2, Pde1a, Pdia6, Pfas, Pgrmc1, Phyh, Pik3cb, Pitpna, Pitx3, Pla2g12b, Plaat3, Plin2, Pnpla2, Pnpla8, Pon3, Pparg, Ppargc1b, Ppp1r3b, Ppp5c, Prdx3, Prkag2, Psph, Pycr1, Pycr2,
Pygl, Rab30, Ralgapa2, Reep1, Rnf10, Rnf7, Saa3, Sar1b, Scd1, Scd2, Scp2, Scube3, Sgms2, Sh3tc1, Sik3, Sirt7, Ska2, Slain2, Slc27a5, Slc29a3, Slc35f6, Slc51a, Slc5a10, Slurp1, Snorc,
Snrk, Snx12, Spart, Spp1, Srebf1, Stard10, Syk, Taco1, Tagap1, Tars3, Tbc1d22a, Tchp, Tial1, Tm6sf2, Tmem167, Tmem41b, Tmem68, Tnf, Tnip1, Ttc39b, Txndc5, Ubash3a, Ube2b, Ubr1, Ucp1,
Umod, Uox, Usp20, Wac, Wdr45, Wrnip1, Wwox, Xbp1, Zbtb22, Zfp697, Zfp704

Exact source: MP:0002644
